microvillus organization
Danio rerio, Gene Ontology annotations

A process that is carried out at the cellular level which results in the assembly, arrangement of constituent parts, or disassembly of a microvillus, a thin cylindrical membrane-covered projection on the surface of a cell.

Identifier: GO:0032528
Synonyms: microvillus organisation
Parent terms: is a plasma membrane bounded cell projection organization
Child terms with annotated genes: microvillus assembly (1)
Aspect: biological process
Evidence codes: IBA biological aspect of ancestor; IMP mutant phenotype

Genes annotated directly (3):
- rab11fip5a (RAB11 family interacting protein 5a (class I)): acts upstream of or within, IMP PMID:32973079
- prom1a (prominin 1a): involved in, IBA
- rab11fip5b (RAB11 family interacting protein 5b (class I)): acts upstream of or within, IMP PMID:32973079

Further genes annotated to more specific terms (1):
- pam (peptidylglycine alpha-amidating monooxygenase)
